# visual learning

Organism: Drosophila melanogaster
Source: Gene Ontology annotations
Aspect: biological process
Evidence codes: IMP mutant phenotype

Any process in an organism in which a change in behavior of an individual occurs in response to repeated exposure to a visual cue.

Genes annotated directly (3):
- Dop1R1 (Dopamine 1-like receptor 1): involved in, IMP PMID:7953290
- osk (oskar): involved in, IMP PMID:19543525
- Pp1-87B (Protein phosphatase 1 at 87B): involved in, IMP PMID:8382739

Identifier: GO:0008542
Parent terms: is a visual behavior; is a associative learning
